Gene set: NCI-H292
Species: Homo sapiens
Database: Harmonizome dataset COSMIC Cell Line Gene Mutation Profiles
Description: Mucoepidermoid human lung carcinoma cell line; established from a black female 32 years old; Morphology: epithelial. (BRENDA Tissue and Enzyme Source Ontology, BTO_0002418)
Set type: cell line
Association: gene-cell line associations by mutation of gene in cell line
Measurement: gene mutation by data aggregation

Genes (363):
ABCA10, ABCA9, ACOX1, ACVR1C, ADAD1, ADAM11, ADCY10, ADCY6, ADGRL3, ADGRV1, AHNAK2, AIPL1, ALMS1, ANKRD11, ANKRD20A4P, ANKRD28, ANXA2, APBA2, AQP10, ARHGAP28, ARHGEF18, ARMC9, ARPC1A, ATIC, ATN1,
ATXN2L, BAG5, BCAP29, BCL6, BICRA, BOD1L1, BTBD9, CACNA1E, CAPN6, CAPS2, CARD8, CCAR2, CCDC66, CCDC74B, CCL4L1, CCNB3, CCNYL1, CCRL2, CDH20, CDH8, CDK5RAP3, CECR2, CEMIP, CEP250, CEP295,
CGB7, CHCHD2, CHD1, CHPF2, CLTC, CNPY4, CNTN4, COPG1, COX17, CREB3L4, CRNN, CRTC2, CSNK2A1, CT47B1, CXADR, CYLC2, CYP2A7P1, CYP4F12, DCAF12, DCC, DDX11, DGAT1, DGKI, DIP2C, DKK3,
DLEC1, DMPK, DMXL1, DNAH2, DNAH7, DPRX, DPYSL3, DSP, DST, DUOXA1, DVL2, DYNC2H1, EEF1A2, EFCAB6, EIF5A, EML6, ENO4, ENTHD1, EPB41L4B, EPS15, ERBIN, ERCC5, F2R, FAM117B, FAM153B,
FAM161A, FAM170A, FAM20A, FAM50A, FAT3, FBXO38, FGFR3, FLAD1, FLG, FLJ34521, FOLH1B, FOXRED1, FRG2B, FSBP, FUT5, GALNT4, GLRA3, GNL2, GOLGB1, GPAT3, GPATCH4, GPM6A, GPR83, GRIK1, GRIN2A,
GRWD1, GTF2A2, GTPBP4, HEATR5A, HEG1, HELZ2, HERC2, HHIPL1, HIVEP1, HOOK3, HOXB5, HRNR, HS3ST5, HYDIN, IFT88, IGFN1, IHO1, IL38, INTS6L, IPO5, IQCE, IRS1, ITGA6, ITIH6, KAT6B,
KCNAB1, KCNB1, KCNT2, KIAA0586, KIF22, KIF4A, KIR3DL1, KIR3DL2, KLHL31, KLHL38, KMT2A, KNL1, KRABD3, KRT10-AS1, KRT37, KRTAP1-1, KRTAP3-3, KRTAP4-9, KY, LAMB1, LAMB4, LAPTM5, LCE1F, LILRA6, LILRB3,
LMNB2, LMOD3, LMTK2, LRCH3, LRP1, LRP2, LRRFIP2, LTN1, LYPD6B, MACF1, MAGIX, MAP3K9, METTL9, MFAP5, MGAM, MGST1, MGST2, MIA3, MKI67, MMP13, MMP15, MPL, MRE11, MTO1, MTUS1,
MUC12, MUC4, MUC5AC, MUC5B, MUC6, MVP, MYBBP1A, MYH8, MYO15A, MYT1L, MZF1, NASP, NBR1, NDFIP1, NDNF, NEFH, NF2, NPIPB3, NPR1, NR2E1, NRG3, NT5C1B, NUBPL, NUDT17, OCA2,
OR11G2, OR2A5, OR2K2, OR2T12, OR4C13, OR6K3, ORC1, OTOF, P3H1, PARD3B, PCDHB11, PCDHB13, PCDHB7, PCDHB8, PCF11, PCLO, PDE4DIP, PDP1, PEX16, PFKFB1, PGM2L1, PIK3C2B, PIK3CD, PKD1L3, PKN2,
PLA2G4F, PLCD1, PLIN4, POGLUT3, POLM, POLR2A, PRKRA, PRMT2, PRTG, R3HDML, RAB4B, RBM19, RECQL4, RNF145, RPL29, SACK1F, SEC14L5, SERBP1, SERHL2, SHANK3, SHTN1, SIPA1L2, SLC15A3, SLC16A3, SLC25A17,
SLC25A36, SLC2A14, SLC75A1, SLC7A13, SLC7A6, SLC9A9, SLCO2A1, SMARCE1, SMG9, SNX11, SPATA13, SPTA1, STEAP1B, STIM2, STIP1, STON1-GTF2A1L, STRIP2, SULT1C2, SVEP1, SZT2, TACC2, TCF7L1, TCHH, TESMIN, TESPA1,
TET1, THEM4, TLN2, TLR4, TMEM121B, TMEM132A, TMEM201, TMEM218, TMEM41A, TMPRSS7, TOP1MT, TPD52L1, TPPP, TRAPPC8, TRIM51, TRIM64C, TRO, TRPC3, TRPC4, TRPC5, TRPM4, TRPS1, TSEN34, TSHZ1, TTBK2,
TTC28, TTN, TUBA3D, TYMP, UBR4, UFSP1, UROC1, UROD, USP28, USP34, UTP6, VCF2, VEGFB, VNN2, VSTM5, VWA3A, WASHC2C, WDR83, WNT8A, ZBTB40, ZDBF2, ZEB2, ZMIZ1, ZNF182, ZNF257,
ZNF33B, ZNF350, ZNF511, ZNF518A, ZNF587, ZNF66, ZNF701, ZNF799, ZNF845, ZNF891, ZP2, ZSCAN22, ZSCAN5A
